# negative regulation of cell cycle process

Organism: Bos taurus
Source: Gene Ontology annotations
Aspect: biological process
Evidence codes: IEA electronic annotation

Any process that decreases the rate, frequency or extent of a cellular process that is involved in the progression of biochemical and morphological phases and events that occur in a cell during successive cell replication or nuclear replication events.

Genes annotated directly (3):
- FBXO43 (F-box protein 43): involved in, IEA
- FBXO5 (F-box protein 5): involved in, IEA
- GPER1 (G protein-coupled estrogen receptor 1): involved in, IEA

Further genes annotated to more specific terms (151):
A0AAA9SKG6, A0ACM8Q8X2, ABRAXAS1, APBB2, ATF2, ATF5, ATM, ATR, ATRIP, AURKB, BABAM1, BABAM2, BAZ1B, BIRC5, BLM, BMP4, BMP7, BRCA1, BRCC3, BRD7, BUB1, BUB1B, BUB3, CCL2, CCND1,
CCNF, CDC5L, CDC73, CDK1, CDK2AP2, CDK5RAP3, CDKN1A, CDKN2B, CDKN2D, CDT1, CENATAC, CHEK1, CHEK2, CHMP4C, CLOCK, CLSPN, DACT1, DCUN1D3, DMRT1, DNA2, DONSON, DOT1L, DTL, DTX3L, E2F1,
E2F7, E2F8, EIF2AK4, ERCC6, ETAA1, FANCD2, FHL1, FOXN3, FZR1, GPNMB, GPR15LG, GTPBP4, HASPIN, HEXIM2, HINFP, HORMAD1, HORMAD2, HUS1, INHBA, INIP, INTS3, INTS7, KANK2, KAT2A, KAT2B,
KLF4, KNTC1, LOC101904477, LOC780876, LYN, MACROH2A1, MAD1L1, MAP3K20, MDC1, MIIP, MOS, MRNIP, NAA10, NABP1, NABP2, NAE1, NANOS2, NBN, NEK11, NEK2, NME6, NOP53, PARP9, PDIK1L, PKMYT1,
PLK1, POC5, PRPF19, RAD1, RAD17, RAD21, RAD9A, RAD9B, RB1, RBL1, RBM14, RFWD3, RHNO1, RINT1, SAXO6, SDE2, SKA1, SKA3, SMARCA5, SPDL1, STK35, STK38, TAOK1, TAOK2, TAOK3,
TEX14, TICRR, TIMELESS, TIPIN, TIPRL, TMSB4, TOM1L1, TOM1L2, TOPBP1, TP53BP1, TPR, TRIM39, TRIP13, TSNAX, TTK, UFL1, UIMC1, USP28, VPS4A, WAC, WAPL, ZFP36L2, ZFYVE19, ZW10, ZWILCH,
ZWINT

Identifier: GO:0010948
Parent terms: is a regulation of cell cycle process; is a negative regulation of cell cycle
Regulates: negatively regulates cell cycle process
Child terms with annotated genes: negative regulation of cytokinesis (6); negative regulation of DNA endoreduplication (1); negative regulation of meiotic nuclear division (7); negative regulation of mitotic nuclear division (27); negative regulation of sister chromatid cohesion (2); negative regulation of centrosome cycle (6); negative regulation of chromosome segregation (22); negative regulation of mitotic spindle assembly checkpoint signaling (2); negative regulation of cell cycle phase transition (130); negative regulation of centriole-centriole cohesion (1); negative regulation of centriole elongation (1); negative regulation of mitotic chromosome condensation (2)
